Organism: Homo sapiens
Source: DisGeNET, curated associations
Class: Disease or Syndrome

Associated genes (6):
- MAPT (microtubule associated protein tau): score 0.30; CTD; 4 papers
- MOBP (myelin associated oligodendrocyte basic protein): score 0.30; CTD; 1 papers
- SRSF2 (serine and arginine rich splicing factor 2): score 0.30; CTD; 1 papers
- TRA2B (transformer 2 beta homolog): score 0.30; CTD; 1 papers
- EIF2AK3 (eukaryotic translation initiation factor 2 alpha kinase 3): score 0.30; CTD; 1 papers
- STX6 (syntaxin 6): score 0.30; CTD; 1 papers

Disease: Ophthalmoplegia, Progressive Supranuclear
UMLS: C4551862
